Structure: ABalppp
Species: Caenorhabditis elegans
Database: Alliance of Genome Resources curated wild-type expression
Description: embryonic cell
Identifier: WBbt:0006048
Parent terms: is a embryonic cell

Genes expressed here (5):
- ceh-13 (Homeobox protein ceh-13): (Nematoda Life Stage, immunohistochemistry) PMID:9334268; (Nematoda Life Stage, immunohistochemistry) PMID:10068646
- egl-18 (Putative transcription factor egl-18): (Nematoda Life Stage, in situ reporter) PMID:11532911
- elt-6 (Transcription factor elt-6): (Nematoda Life Stage, in situ reporter) PMID:11532911
- hlh-14 (Helix-loop-helix protein 14): (Nematoda Life Stage, in situ reporter) PMID:21698137
- pes-1 (Forkhead box protein pes-1): (Nematoda Life Stage, in situ reporter) PMID:8162851
